Organism: Homo sapiens
Source: Harmonizome dataset GeneSigDB Published Gene Signatures
Set type: PubMedID
Association: gene-PubMedID associations by PubMedID of publication reporting gene signature
Measurement: association by data aggregation

Genes (36):
- ACTA1 (actin alpha 1, skeletal muscle)
- ACTA2 (actin alpha 2, smooth muscle)
- ACTG2 (actin gamma 2, smooth muscle)
- ADAM12 (ADAM metallopeptidase domain 12)
- ADAM19 (ADAM metallopeptidase domain 19)
- AREG (amphiregulin)
- CCN2 (cellular communication network factor 2)
- CDH2 (cadherin 2)
- CDH6 (cadherin 6)
- CLU (clusterin)
- COL11A1 (collagen type XI alpha 1 chain)
- COL5A1 (collagen type V alpha 1 chain)
- ELN (elastin)
- F2RL1 (F2R like trypsin receptor 1)
- FN1 (fibronectin 1)
- GREB1 (growth regulating estrogen receptor binding 1)
- INHBA (inhibin subunit beta A)
- LTBP2 (latent transforming growth factor beta binding protein 2)
- MAPK11 (mitogen-activated protein kinase 11)
- MGP (matrix Gla protein)
- MICAL2 (microtubule associated monooxygenase, calponin and LIM domain containing 2)
- MMP1 (matrix metallopeptidase 1)
- MMP3 (matrix metallopeptidase 3)
- MS4A1 (membrane spanning 4-domains A1)
- MYO10 (myosin X)
- PDGFC (platelet derived growth factor C)
- PDGFD (platelet derived growth factor D)
- PLOD2 (procollagen-lysine,2-oxoglutarate 5-dioxygenase 2)
- SERPINE1 (serpin family E member 1)
- SERPINE2 (serpin family E member 2)
- TGFBR1 (transforming growth factor beta receptor 1)
- TIMP3 (TIMP metallopeptidase inhibitor 3)
- TNC (tenascin C)
- TPM1 (tropomyosin 1)
- TSPAN13 (tetraspanin 13)
- TSPAN2 (tetraspanin 2)

Gene list: 17575140-Table1
Study: PMID:17575140
Link: http://genesigdb.org/genesigdb/signaturedetail.jsp?signatureId=17575140-Table1
